Organism: Mus musculus
Source: Alliance of Genome Resources curated wild-type expression
Aspect: anatomical structure

Genes expressed here (19):
- Fas (Fas cell surface death receptor): (TS23, immunohistochemistry) PMID:16652108
- Gjb2 (gap junction protein, beta 2): (TS22, knock-in reporter) PMID:14686892
- Bmp2 (bone morphogenetic protein 2): (TS22, RNA in situ) PMID:17066377
- Cxcl12 (C-X-C motif chemokine ligand 12): (TS26, RNA in situ) PMID:32640236
- Foxc2 (forkhead box C2): (TS27, RNA in situ) PMID:8325367
- Bmp6 (bone morphogenetic protein 6): (TS21, RNA in situ) PMID:17066377
- Slc4a10 (solute carrier family 4, sodium bicarbonate cotransporter-like, member 10): (TS26, RNA in situ) PMID:15567717; (TS23, RNA in situ) PMID:15567717
- Efnb2 (ephrin B2): (TS23, knock-in reporter) PMID:23129351
- Frem1 (Fras1 related extracellular matrix protein 1): (TS27, immunohistochemistry) PMID:21931569
- Ephb2 (Eph receptor B2): (TS26, knock-in reporter) PMID:23129351
- Twist1 (twist basic helix-loop-helix transcription factor 1): (TS22, RNA in situ) PMID:10704861
- Bmp5 (bone morphogenetic protein 5): (TS21, RNA in situ) PMID:17066377
- Gja1 (gap junction protein, alpha 1): (TS24, immunohistochemistry) PMID:7771689; (TS24, RNA in situ) PMID:7771689
- Nell1 (NEL-like 1): (TS23, immunohistochemistry) PMID:16652108
- Bmp3 (bone morphogenetic protein 3): (TS22, RNA in situ) PMID:17066377
- Bmp4 (bone morphogenetic protein 4): (TS22, RNA in situ) PMID:17066377; (TS25, RNA in situ) PMID:10467942
- Fgfr1 (fibroblast growth factor receptor 1): (TS26, RT-PCR) PMID:27756203; (TS24, RT-PCR) PMID:27756203
- Fasl (Fas ligand): (TS23, immunohistochemistry) PMID:16652108
- Six1 (sine oculis-related homeobox 1): (TS26, knock-in reporter) PMID:33436522

Further genes annotated to more specific terms (6):
Cemip, Esrra, Gpx7, Nppc, Ric8a, Zfp354c

Structure: brain dura mater
Identifier: EMAPA:32668
Parent terms: part of brain meninges; part of dura mater
Child terms with annotated genes: hindbrain dura mater (3); forebrain dura mater (4)
